# ADP:phosphate antiporter activity

Organism: Rattus norvegicus
Source: Gene Ontology annotations
Aspect: molecular function
Evidence codes: IBA biological aspect of ancestor; IEA electronic annotation; ISO sequence orthology; ISS sequence or structural similarity

Enables the transfer of ADP from one side of a membrane to the other according to the reaction: ADP(out) + phosphate(in) = ADP(in) + phosphate(out).

Genes annotated directly (3):
- Slc25a23 (solute carrier family 25 member 23): enables, IBA; ISO
- Slc25a24 (solute carrier family 25 member 24): enables, IBA; IEA; ISO
- Slc25a41 (solute carrier family 25, member 41): enables, ISS; IBA; ISO

Identifier: GO:0140988
Synonyms: ADP:inorganic phosphate antiporter activity; inorganic phosphate:ADP antiporter activity
Parent terms: is a ADP transmembrane transporter activity; is a organophosphate:phosphate antiporter activity
